# synaptic vesicle

Organism: Homo sapiens
Source: Harmonizome dataset SynGO Synaptic Gene Annotations
Set type: biological term
Association: gene-biological terms associations from curated gene annotations
Measurement: association by literature curation

A secretory organelle, some 50 nm in diameter, of presynaptic nerve terminals; accumulates in high concentrations of neurotransmitters and secretes these into the synaptic cleft by fusion with the 'active zone' of the presynaptic plasma membrane. (Gene Ontology, GO_0008021)

Genes (34):
- SYNGR3 (synaptogyrin 3)
- PPFIA2 (PPFI scaffold protein A2)
- PARK7 (Parkinsonism associated deglycase)
- PDYN (prodynorphin)
- SEC22B (SEC22 homolog B, vesicle trafficking protein)
- AP3M2 (adaptor related protein complex 3 subunit mu 2)
- EXOC4 (exocyst complex component 4)
- AP3S1 (adaptor related protein complex 3 subunit sigma 1)
- STXBP5 (syntaxin binding protein 5)
- DGKI (diacylglycerol kinase iota)
- DNMBP (dynamin binding protein)
- VPS33B (VPS33B late endosome and lysosome associated)
- AP2M1 (adaptor related protein complex 2 subunit mu 1)
- AP2A2 (adaptor related protein complex 2 subunit alpha 2)
- VPS45 (vacuolar protein sorting 45 homolog)
- AP2B1 (adaptor related protein complex 2 subunit beta 1)
- DMXL2 (Dmx like 2)
- LAMP5 (lysosome associated membrane protein 5)
- AP2A1 (adaptor related protein complex 2 subunit alpha 1)
- AP2S1 (adaptor related protein complex 2 subunit sigma 1)
- UBE3A (ubiquitin protein ligase E3A)
- BRSK1 (BR serine/threonine kinase 1)
- PICK1 (protein interacting with PRKCA 1)
- SNAPIN (SNAP associated protein)
- BCL2L1 (BCL2 like 1)
- AP3S2 (adaptor related protein complex 3 subunit sigma 2)
- WDR7 (WD repeat domain 7)
- SNAP29 (synaptosome associated protein 29)
- CALCRL (calcitonin receptor like receptor)
- VTI1A (vesicle transport through interaction with t-SNAREs 1A)
- AP1B1 (adaptor related protein complex 1 subunit beta 1)
- TRIM9 (tripartite motif containing 9)
- MARCKSL1 (MARCKS like 1)
- ATG9A (autophagy related 9A)
